BCL2L15 (Homo sapiens): relations recorded in curated interaction databases

BCL2L15 interacts with BAX (IntAct/BioGRID) [PMID 28514442, 33961781]; MANF (IntAct/BioGRID) [PMID 28514442, 33961781]; MEOX2 (IntAct/BioGRID) [PMID 25416956]; PAX6 (IntAct/BioGRID) [PMID 32296183]; POLR2G (IntAct/BioGRID) [PMID 32296183]; REL (IntAct/BioGRID) [PMID 32296183]; SDCBP (IntAct/BioGRID) [PMID 25416956]; TCF4 (IntAct/BioGRID) [PMID 32296183]; TEAD2 (IntAct/BioGRID) [PMID 25416956]; TEPSIN (IntAct/BioGRID) [PMID 32296183].